Organism: Homo sapiens
Source: Harmonizome dataset GO Biological Process Annotations 2025
Set type: biological process
Association: gene-biological process associations from curated gene annotations
Measurement: association by literature curation

Genes (7):
- CD36 (CD36 molecule (CD36 blood group))
- NDUFA2 (NADH:ubiquinone oxidoreductase subunit A2)
- TIRAP (TIR domain containing adaptor protein)
- TLR1 (toll like receptor 1)
- TLR10 (toll like receptor 10)
- TLR2 (toll like receptor 2)
- TLR6 (toll like receptor 6)

Gene set: cellular response to bacterial lipopeptide
Any process that results in a change in state or activity of a cell (in terms of movement, secretion, enzyme production, gene expression, etc.) as a result of a bacterial lipopeptide stimulus. (Gene Ontology, GO_0071221)
Link: http://amigo.geneontology.org/amigo/term/GO:0071221
